# Impaired Osteoblast Differentiation MP:0011711

Organism: Mus musculus
Source: Enrichr library MGI Mammalian Phenotype Level 4 2024
Set type: genes associated with a phenotype
Resource: http://www.informatics.jax.org/

Genes (17):
- Clec11a (C-type lectin domain family 11, member a)
- Csf1 (colony stimulating factor 1 (macrophage))
- Evc2 (EvC ciliary complex subunit 2)
- Fzd9 (frizzled class receptor 9)
- Gas5 (growth arrest specific 5)
- Gnptab (N-acetylglucosamine-1-phosphate transferase, alpha and beta subunits)
- Ifitm5 (interferon induced transmembrane protein 5)
- Ifngr1 (interferon gamma receptor 1)
- Il11 (interleukin 11)
- Irs1 (insulin receptor substrate 1)
- Mmp14 (matrix metallopeptidase 14 (membrane-inserted))
- Ppard (peroxisome proliferator activator receptor delta)
- Runx2 (runt related transcription factor 2)
- Satb2 (special AT-rich sequence binding protein 2)
- Sbno2 (strawberry notch 2)
- Tmem119 (transmembrane protein 119)
- Zbtb40 (zinc finger and BTB domain containing 40)
